Organism: Homo sapiens
Source: Enrichr library Rummagene transcription factors
Set type: gene sets mined from supplementary tables of open-access papers
Resource: https://rummagene.com/

Genes (249):
ABR, ACOX3, ACTR5, ADA, ADAMTS9, ADGRL1, ADGRV1, ADSS1, AKAP11, AKAP9, ANK3, ANKRD17, AP4S1, ARHGAP4, ARHGEF1, ARHGEF3, ARID2, ASAP2, ATP8B2, B3GNT2, BAZ2A, BCL7B, BCORL1, BRPF3, BRWD1,
C2, CAMK2N1, CAPN1, CAPNS1, CASP7, CASP8, CAST, CASZ1, CCDC57, CCDC88C, CDK16, CDK19, CDYL, CENPT, CERK, CFAP68, CFLAR, CHD3, CHEK1, CHMP7, CMTR2, CRISPLD2, CTAGE1, CTAGE15, CTAGE4,
CTAGE6, CTAGE8, CTAGE9, CTBP2, DGKA, DLG3, DNAJC6, DST, EFHD1, EFNA3, EIF5A, EIF5AL1, ELAC2, ELOC, EML1, EPC1, EPS8L1, EXTL3, FAM199X, FAM20C, FAM228B, FBXO25, FBXO7, FBXW7, FGGY,
FOXO3, FURIN, FUS, FUT9, GALNT7, GATAD2B, GCLM, GEN1, GON4L, GORASP1, GPBP1, GPD2, GRB14, GTF2IRD1, HIP1, HK1, HSD17B11, HSPA9, INSYN1, IQSEC1, ITGB4, ITGB5, JMJD1C, KAT6B, KCTD15,
KCTD2, LARP1, LBX2, LIMK2, LRRFIP1, MAF1, MAPK14, MAPRE2, MB, MB21D2, MBNL2, MBTD1, MCC, MCF2L, METAP1D, MIA2, MLLT10, MPHOSPH10, MRPL18, MYO1C, NACC1, NARF, NCK2, NCOA2, NCOA7,
NCOR2, NDRG1, NDUFAF4, NEBL, NEURL1, NFE2L2, NQO2, NRCAM, NREP, NT5C2, ODF2, OSBPL10, OSBPL9, OXR1, PAIP1, PBX3, PEPD, PHACTR4, PHF21A, PHF23, PIAS3, PLCG1, PLCH1, PLEKHA7, PLEKHG6,
PLEKHH1, PPP3R1, PRPSAP2, PRRC2B, PRSS22, PRTG, PTGES2, PTOV1, PTPA, PUM2, PWWP2B, PXDN, PYM1, RALBP1, RANBP9, RAPGEFL1, RBM3, RCAN1, RFTN1, RGS3, RHOU, RIGI, RIPK1, RPS6KA3, RREB1,
RTTN, RUSC2, SCARB2, SCYL2, SDC1, SEC14L1, SFR1, SFXN5, SHISA5, SIAH1, SIPA1L1, SLC11A2, SLC2A10, SLC44A2, SLC4A2, SLC6A9, SLC9D1, SLCO3A1, SMAD3, SNAPC3, SNRNP70, SNX10, SOCS4, SOCS6, SPIDR,
SPRED2, SQSTM1, ST6GALNAC6, ST8SIA4, STARD10, STAU1, SUSD6, SYTL5, TAF6, TBC1D1, TBCB, TCAIM, TEDC1, TFG, TGM1, TJP3, TMEM63B, TMEM79, TMEM9B, TNFRSF10A, TNFRSF10B, TNFRSF10C, TNFRSF10D, TNIP2, TPM1,
TPRA1, TRIM28, TRMT10A, TSC22D1, TSC22D3, TTC7A, TTC9, UBE2D3, UBE2E1, UBL3, UBQLN4, UIMC1, USP2, USP39, USP54, WDR45, WWC1, XBP1, YY1AP1, ZBTB35, ZMIZ1, ZNF292, ZNF652, ZNF653

Gene list: PMC9316731-13059 2022 2728 MOESM2 ESM.xlsx-S3 AlternativeTSS ZF-D3A-wt-Gene CREBZF
Study: PMC9316731
